microRNA set: positive regulation of endothelial cell migration
Species: Homo sapiens
Database: miEAA, miRPathDB GO Biological process mature

microRNAs (44):
hsa-miR-429 hsa-miR-199a-3p hsa-miR-23b-3p hsa-miR-101-3p hsa-miR-153-3p hsa-miR-509-5p hsa-miR-1-3p hsa-miR-27a-3p hsa-miR-128-3p hsa-miR-22-3p hsa-miR-184 hsa-miR-124-3p hsa-miR-422a hsa-miR-181b-5p hsa-miR-126-3p hsa-miR-9-5p hsa-miR-625-3p hsa-miR-218-5p hsa-miR-144-3p hsa-miR-574-3p hsa-miR-181a-5p hsa-miR-145-5p hsa-miR-223-3p hsa-miR-138-5p hsa-miR-203a-3p
hsa-miR-149-5p hsa-miR-34a-5p hsa-miR-133b hsa-miR-29b-3p hsa-miR-296-5p hsa-miR-206 hsa-miR-200b-3p hsa-miR-21-5p hsa-miR-200c-3p hsa-miR-4418 hsa-miR-487b-3p hsa-miR-17-3p hsa-miR-185-5p hsa-miR-509-3-5p hsa-miR-198 hsa-miR-518a-5p hsa-miR-132-3p hsa-miR-199a-5p hsa-miR-27b-3p
